Organism: Rattus norvegicus
Source: MSigDB C2, Enrichment Map gene sets
Note: members projected from human orthologs

Genes (7):
- Mapk1 (mitogen activated protein kinase 1)
- Mtor (mechanistic target of rapamycin kinase)
- Mapk3 (mitogen activated protein kinase 3)
- Jak1 (Janus kinase 1)
- Jak3 (Janus kinase 3)
- Jak2 (Janus kinase 2)
- Stat3 (signal transducer and activator of transcription 3)

Pathway: BIOCARTA_STAT3_PATHWAY
